miR-184-3p
Mus musculus, TargetScan Mouse

Method: predicted from conserved seed matches in 3' UTRs; 8mer sites are usually the strongest, then 7mer-m8 and 7mer-A1

Predicted targets whose best site is 7mer-1a (6):
Ppp1cc, Cbx6, Bin3, Zic4, 9330151L19Rik, Shank1

Predicted targets whose best site is 7mer-m8 (11):
- Ago2 (argonaute RISC catalytic subunit 2)
- Crispld2 (cysteine-rich secretory protein LCCL domain containing 2)
- Gm10382 (predicted gene 10382)
- Hand2 (heart and neural crest derivatives expressed 2)
- Inppl1 (inositol polyphosphate phosphatase-like 1)
- Mlec (malectin)
- Nol4l (nucleolar protein 4-like)
- Plpp3 (phospholipid phosphatase 3)
- Prkcb (protein kinase C, beta)
- Prr14 (proline rich 14)
- Tnrc6b (trinucleotide repeat containing 6b)

Predicted targets whose best site is 8mer (11):
Cdc42bpg, Celf5, Enah, Fbxo28, Lrrc8a, Ncor2, Nus1, Pigb, Sf1, Sidt2, Slc25a22
